interstitial lung disease
Drosophila melanogaster, Alliance of Genome Resources disease annotations

A lung disease that is characterized by inflammation and altered lung interstitium compromising pulmonary function and often has symptom shortness of breath, dyspnea, and/or cough.

Identifier: DOID:3082
Synonyms: alveolitis; diffuse parenchymal lung diseases; ILD; interstitial lung diseases; interstitial pneumonia; interstitial pneumonias
Parent terms: is a connective tissue disease; is a lung disease
Child terms with annotated genes: interstitial lung disease 2 (1); autoimmune interstitial lung, joint, and kidney disease (1); pneumoconiosis (32); granulomatosis with polyangiitis (4); pulmonary sarcoidosis (17); Langerhans-cell histiocytosis (1); idiopathic interstitial pneumonia (4); bronchiolitis obliterans (8); pulmonary fibrosis (87); extrinsic allergic alveolitis (11); Goodpasture syndrome (25)
Evidence codes: IEA electronic annotation

Associated genes (31):
- Abca3 (ATP binding cassette subfamily A member 3): implicated via orthology, IEA based on ABCA3 (Hsa)
- Cbl (Cbl proto-oncogene): implicated via orthology, IEA based on CBLB (Hsa)
- Ccn (Ccn): marker via orthology, IEA based on Ccn2 (Rno)
- cd (cardinal): marker via orthology, IEA based on MPO (Hsa)
- CG10211 (uncharacterized protein): marker via orthology, IEA based on MPO (Hsa)
- CG31213 (uncharacterized protein): implicated via orthology, IEA based on ABCA3 (Hsa)
- CG42816 (uncharacterized protein): implicated via orthology, IEA based on ABCA3 (Hsa)
- CG6052 (uncharacterized protein): implicated via orthology, IEA based on ABCA3 (Hsa)
- CG8908 (uncharacterized protein): implicated via orthology, IEA based on ABCA3 (Hsa)
- Cht10 (Chitinase 10): marker via orthology, IEA based on CHIT1 (Hsa)
- Cht11 (Chitinase 11): marker via orthology, IEA based on CHIT1 (Hsa)
- Cht7 (Chitinase 7): marker via orthology, IEA based on CHIT1 (Hsa)
- Cht8 (Chitinase 8): marker via orthology, IEA based on CHIT1 (Hsa)
- CtsL2 (Cathepsin L2): marker via orthology, IEA based on CTSS (Hsa)
- CtsL3 (Cathepsin L3): marker via orthology, IEA based on CTSS (Hsa)
- cysu (Curly Su): marker via orthology, IEA based on MPO (Hsa)
- fw (furrowed): marker via orthology, IEA based on C4BPA (Hsa)
- glob1 (globin 1): implicated via orthology, IEA based on HBB (Hsa)
- Hasp (Hig-anchoring scaffold protein): marker via orthology, IEA based on C4BPA (Hsa)
- Ho (Heme oxygenase): marker via orthology, IEA based on HMOX1 (Hsa)
- lectin-24A (lectin-24A): marker via orthology, IEA based on SFTPD (Hsa)
- Muc11A (Mucin 11A): marker via orthology, IEA based on MUC1 (Hsa)
- Muc12Ea (Mucin 12Ea): marker via orthology, IEA based on MUC1 (Hsa)
- Nos (Nitric oxide synthase): marker via orthology, IEA based on NOS2 (Hsa) | implicated via orthology, IEA based on NOS3 (Hsa)
- Pvr (PDGF- and VEGF-receptor related): marker via orthology, IEA based on KIT (Hsa)
- Pxt (Peroxinectin-like): marker via orthology, IEA based on MPO (Hsa)
- rb (ruby): implicated via orthology, IEA based on AP3B1 (Hsa)
- Sap-r (Saposin-related): implicated via orthology, IEA based on SFTPB (Hsa)
- Smox (Smad on X): marker via orthology, IEA based on Smad3 (Rno)
- Spn28Dc (Serpin 28Dc): implicated via orthology, IEA based on SERPINE1 (Hsa)
- tefu (telomere fusion): implicated via orthology, IEA based on ATM (Hsa)

Further genes annotated to more specific terms (112):
Idgf5 Set2 cnc Dad Ser sphe bsk Hml Ance Cyp303a1 Idgf2 mTor Cht5 Toll-9 Spn88Ea btl Parp1 Cat Spn47C CG33159 Ddr Pu Pkc53E smal Cht4
Cht2 fzo Fak Klp64D phtm Hsp60B nej GlcAT-I Keap1 nec Acer CG34355 Hrb87F Hsp60D alphaCOP tau Marf Hsp60C Mmp2 kay Spn43Ab FoxP Jheh3 CG11842 Hsc70-1
Arpc2 p38a Akt Hr3 Spn27A Jheh1 Spn28Da Spn42Dd Spn28F if twi Hsp83 Spn42Da fs(1)h Nedd4 arg sli sr Idgf1 Spn38F Tehao Spn42Dc Snmp1 Spn31A Top2
Raf tin Idgf6 CatB Tl Spn43Aa Rtel1 Snmp2 Spn53F Cht9 Med Ance-3 Ance-4 knk Hrb98DE Egfr C3G Drp1 p38b Spn88Eb Jheh2 Timp Spn28B N htl
inaC CG32271 mAChR-A nompB Ance-2 Stat92E Idgf4 Ance-5 Idgf3 Spn55B Hsp60A G9a
